Organism: Homo sapiens
Source: Harmonizome dataset HMDB Metabolites of Enzymes
Set type: metabolite
Association: protein-metabolite associations by manual literature curation
Measurement: association by literature curation

Genes (34):
- CETP (cholesteryl ester transfer protein)
- APOE (apolipoprotein E)
- APOC3 (apolipoprotein C3)
- PNPLA3 (patatin like domain 3, 1-acylglycerol-3-phosphate O-acyltransferase)
- LIPG (lipase G, endothelial type)
- APOA5 (apolipoprotein A5)
- APOB (apolipoprotein B)
- CES1 (carboxylesterase 1)
- PNLIPRP1 (pancreatic lipase related protein 1)
- MOGAT1 (monoacylglycerol O-acyltransferase 1)
- DGAT1 (diacylglycerol O-acyltransferase 1)
- MTTP (microsomal triglyceride transfer protein)
- LIPE (lipase E, hormone sensitive type)
- PNLIP (pancreatic lipase)
- CPT1A (carnitine palmitoyltransferase 1A)
- LIPA (lipase A, lysosomal acid type)
- PNPLA4 (patatin like domain 4, phospholipase and triacylglycerol lipase)
- LIPC (lipase C, hepatic type)
- CD36 (CD36 molecule (CD36 blood group))
- CPT2 (carnitine palmitoyltransferase 2)
- PNLIPRP2 (pancreatic lipase related protein 2 (gene/pseudogene))
- MGLL (monoglyceride lipase)
- SLC27A1 (solute carrier family 27 member 1)
- CEL (carboxyl ester lipase)
- DGAT2 (diacylglycerol O-acyltransferase 2)
- PLB1 (phospholipase B1)
- LPL (lipoprotein lipase)
- P4HB (prolyl 4-hydroxylase subunit beta)
- APOA4 (apolipoprotein A4)
- MOGAT3 (monoacylglycerol O-acyltransferase 3)
- LIPF (lipase F, gastric type)
- MOGAT2 (monoacylglycerol O-acyltransferase 2)
- APOA1 (apolipoprotein A1)
- CPT1B (carnitine palmitoyltransferase 1B)

Gene list: TG(22:4(7Z,10Z,13Z,16Z)/24:1(15Z)/22:6(4Z,7Z,10Z,13Z,16Z,19Z))
Link: http://www.hmdb.ca/metabolites/HMDB54773
